StemCell_Wagner04_36genes
Homo sapiens, GeneSigDB

Table 3. Genes up-regulated more than 4-fold in SDF versus FDF The Log2 ratios of SDF/FDF were the average values of 6 hybridizations in 3 experiments. Error estimate is given as SD. Probability of differential gene expression in relation to all high- quality signals was determined with the Student t test. MHC indicates major histocompatibility complex. Accession numbers from GenBank are provided. * P < .01. † P < .0001. ‡ P < .001.

Tissue: Stem Cell
Study organism: Human
Platform: Custom cDNA Array
Source paper: PMID 15090461, Table31

Genes (31):
ABCB1, ARHGEF17, CCNG2, CD109, CD163, CD93, CYYR1, ELN, ERG, FAM30A, FCGR3A, FHL1, FN1, GUCY1B1, HLA-DPA1, HLA-DPB1, HLA-DRA, IFI16, LAT2, LYPLA2, NUDT10, PECAM1, PLCB1, PROM1, PXDN,
RGL1, SBF2, SELL, SLC2A5, SPP1, TLR2
